Cytochrome c iModulon
Escherichia coli K-12 MG1655, iModulonDB, dataset modulome

Regulator: FlhDC+IHF+NsrR+NarL+NarP+Fis+Fnr
Function: Cytochrome c-552 and putative cytochrome c-related proteins
Category: Energy Metabolism
Overlap with the known regulon: precision 70%, recall 100%
Method: independent component analysis of an RNA expression compendium
Expression variance explained: 0.22%

Member genes:
- yoaG (b1796): DUF1869 domain-containing protein YoaG [Function unknown]
- yeaR (b1797): DUF1971 domain-containing protein YeaR [Inorganic ion transport and metabolism]
- ansB (b2957): L-asparaginase 2 [Amino acid transport and metabolism]
- nrfA (b4070): cytochrome c552 nitrite reductase [Energy production and conversion]
- nrfB (b4071): periplasmic nitrite reductase penta-heme c-type cytochrome [Energy production and conversion]
- nrfC (b4072): putative menaquinol-cytochrome c reductase 4Fe-4S subunit [Energy production and conversion]
- nrfD (b4073): putative menaquinol-cytochrome c reductase subunit NrfD [Inorganic ion transport and metabolism]
- nrfE (b4074): putative cytochrome c-type biogenesis protein NrfE [Post-translational modification, protein turnover,and chaperones]
- nrfF (b4075): putative formate-dependent nitrite reductase complex subunit NrfF [Inorganic ion transport and metabolism]
- nrfG (b4076): putative formate-dependent nitrite reductase complex subunit NrfG [Post-translational modification, protein turnover,and chaperones]
